Organism: Homo sapiens
Source: MSigDB 2026.2.Hs, Human Phenotype Ontology

Members (467):
AASS, ABAT, ABCB11, ABCB4, ABCC2, ABCC8, ABCD1, ABCD3, ABCD4, ACAD8, ACAD9, ACADM, ACADS, ACADSB, ACADVL, ACAT2, ACSF3, ADK, AHCY, AIFM1, AKR1D1, AKT2, ALDH18A1, ALDH4A1, ALDH5A1,
ALDH6A1, ALDH7A1, ALDOA, ALDOB, ALG8, AMACR, AMT, ANK1, AP1B1, AP1S1, APP, ARG1, ASL, ASNS, ASPA, ASS1, ATAD1, ATP5F1A, ATP5F1B, ATP5F1D, ATP5F1E, ATP5MK, ATP5PO, ATP7B, ATP8B1,
ATPAF2, BAAT, BCAP31, BCAT2, BCKDHA, BCKDHB, BCKDK, BCS1L, BLVRA, BOLA3, CA5A, CASK, CBLIF, CBS, CCDC47, CD320, CDAN1, CHASERR, CHD8, COL7A1, COQ9, COX10, COX16, COX18, COX5A,
COX6A2, COX6B1, COX8A, CPOX, CPS1, CPT2, CTH, CTNS, CYP7B1, D2HGDH, DCDC2, DGUOK, DHTKD1, DLD, DMGDH, DNAJC19, DNAJC21, DNM1L, DOLK, DTYMK, DUOX2, DUOXA2, DZIP1L, EFL1, EHHADH,
EIF2AK3, ELFN1, EPB41, EPB42, ETFA, ETFB, ETFDH, ETHE1, FAH, FARSB, FBP1, FBXL4, FDFT1, FDXR, FH, FOCAD, FOXE1, FOXRED1, FTCD, G6PD, GALT, GAMT, GATA1, GATM, GBA1,
GCDH, GCH1, GCSH, GGT1, GLDC, GLI2, GLRX5, GLS, GLUL, GLYCTK, GNMT, GPHN, GPI, GPX1, GSR, GUCY2D, GYPC, HADH, HADHA, HAL, HBB, HCFC1, HK1, HMBS, HMGCL,
HMGCS2, HMOX1, HNF1A, HNF4A, HPD, HS6ST2, HSD17B10, HSD17B4, HSD3B7, IARS1, IARS2, IBA57, IDH2, IFT56, IGF1, IL12A, IL12RB1, IL27RA, IMPDH2, INSR, IRF5, IRF6, ISCA2, IVD, IYD,
KARS1, KCNJ1, KCNJ11, KCNN4, KIF12, KIF23, KLF1, KMT2D, KYNU, L2HGDH, LAMB1, LBR, LDB3, LDHA, LIG3, LIPT1, LIPT2, LMBRD1, LMNA, LONP1, LRP5, LTC4S, LYN, LYRM7, MAT1A,
MBTPS1, MCCC1, MCCC2, MCEE, MDH1, MECP2, MED12, MICOS13, MICU1, MIPEP, MLYCD, MMAA, MMAB, MMACHC, MMADHC, MMEL1, MMP1, MMUT, MPC1, MPO, MPV17, MRM2, MRPL3, MRPL39, MRPS14,
MRPS2, MT-ATP6, MT-ATP8, MT-ND1, MT-ND2, MT-ND3, MT-ND4, MT-ND5, MT-ND6, MT-TE, MT-TF, MT-TH, MT-TI, MT-TK, MT-TL1, MT-TP, MT-TS1, MT-TS2, MT-TV, MT-TW, MTHFD1, MTHFR, MTO1, MTR, MTRR,
MTTP, MYO5B, NAA10, NADK2, NAGS, NDUFA1, NDUFA11, NDUFA13, NDUFA2, NDUFA6, NDUFA9, NDUFAF1, NDUFAF2, NDUFAF3, NDUFAF4, NDUFAF5, NDUFAF6, NDUFAF8, NDUFB10, NDUFB11, NDUFB3, NDUFB9, NDUFC2, NDUFS1, NDUFS2,
NDUFS3, NDUFS4, NDUFS6, NDUFS7, NDUFS8, NDUFV1, NDUFV2, NEK8, NEUROG3, NFE2L2, NFS1, NFU1, NGLY1, NKX2-1, NKX2-5, NPHP3, NR1H4, NR4A2, NT5C3A, NUBPL, OAT, OBSCN, ODC1, OPA1, OSTM1,
OTC, OTX2, PAFAH1B1, PAH, PAX8, PC, PCBD1, PCCA, PCCB, PCK1, PCK2, PDHA1, PDHX, PDP1, PET117, PEX1, PEX10, PEX11B, PEX12, PEX13, PEX14, PEX16, PEX19, PEX2, PEX26,
PEX3, PEX5, PEX6, PEX7, PFKM, PGK1, PGM2L1, PHGDH, PHYH, PIEZO1, PIGA, PITRM1, PKHD1, PKLR, PLA2G4A, PLAU, PNPLA6, PNPLA8, PNPO, POLG, POLG2, POMC, POU2AF1, PPFIA3, PPM1K,
PRDX1, PRF1, PRKCSH, PRODH, PRODH2, PSAT1, PSKH1, PSPH, PTS, QDPR, RACGAP1, REPS1, RFX6, RHAG, RHCE, RHD, RNU4ATAC, RNU6ATAC, ROBO1, RRM2B, SARDH, SBDS, SC5D, SCO1, SCO2,
SCP2, SDHB, SEC63, SEMA7A, SERAC1, SERPINA1, SKIC3, SLC10A1, SLC12A1, SLC17A5, SLC19A1, SLC22A5, SLC25A13, SLC25A15, SLC25A20, SLC25A26, SLC25A4, SLC26A4, SLC2A1, SLC2A2, SLC30A10, SLC34A1, SLC35A2, SLC35C1, SLC36A2,
SLC4A1, SLC51A, SLC51B, SLC52A1, SLC5A5, SLC6A18, SLC6A19, SLC6A20, SLC6A3, SLC6A9, SLC7A7, SLCO1B1, SLCO1B3, SPIB, SPR, SPTA1, SPTB, SPTBN1, SUCLA2, SUCLG1, SUGCT, TALDO1, TANGO2, TARS2, TAT,
TBXAS1, TCEAL1, TCN2, TDO2, TEFM, TFAM, TG, THAP11, TIMMDC1, TJP2, TMEM126B, TMEM63B, TMEM67, TMEM70, TNFRSF11B, TNFSF15, TNPO3, TPO, TRMT10C, TRMU, TSHB, TSHR, TWNK, TYMP, UBE2A,
UBR1, UCP2, UGT1A1, UNC45A, UPB1, UQCRC2, UROC1, UROS, USP53, VARS2, VIPAS39, VPS33B, VPS50, WARS2, WDR35, WDR83OS, ZNF699

Set: HP_ABNORMAL_CIRCULATING_CARBOXYLIC_ACID_CONCENTRATION
Abnormal circulating carboxylic acid concentration. Any deviation from the normal concentration of carboxylic acid in the blood circulation. []
Exact source: HP:0004354
